Organism: Gallus gallus
Source: Gene Ontology annotations
Aspect: molecular function
Evidence codes: IBA biological aspect of ancestor; IEA electronic annotation

Genes annotated directly (3):
- GEMIN5 (gem nuclear organelle associated protein 5): enables, IEA
- PRPF4 (pre-mRNA processing factor 4): enables, IBA
- SART3 (squamous cell carcinoma antigen recognized by T-cells 3): enables, IEA

GO term: U4 snRNA binding
Binding to a U4 small nuclear RNA (U4 snRNA).
Identifier: GO:0030621
Parent terms: is a snRNA binding
